Organism: Caenorhabditis elegans
Source: WormEnrichr library GO Biological Process AutoRIF Predicted zscore
Set type: genes predicted for the term from their co-expression with genes already linked to it

Genes (200):
aap-1, age-1, aka-1, ani-1, ani-2, apc-17, apr-1, athp-1, athp-2, B0511.12, bltp-2, brf-1, C08F8.3, C16C8.12, C32D5.10, C49F5.6, C50B6.3, C50E3.5, C50F2.2, cbd-1, cdc-25.1, ced-3, cfp-1, citk-2, clk-2,
cpb-3, crml-1, cyk-4, D1044.6, daf-18, dcap-2, deps-1, dna-2, dnj-5, dog-1, drp-1, drsh-1, duo-3, egg-3, emb-5, ergo-1, F19B10.5, F23D12.2, F25G6.9, F26G1.1, F31F6.1, F31F6.2, F31F6.3, F45F2.10, F46B6.5,
F55A12.5, gex-3, gla-3, gld-3, gldr-2, glp-1, gls-1, gon-14, gon-4, gsox-1, H04D03.2, hcp-1, him-1, hira-1, hmp-2, hpo-40, hrde-1, hrpk-2, hsr-9, icp-1, ifet-1, ima-2, ints-2, isw-1, K09E3.7,
K12D12.5, kin-18, kin-4, klp-19, lag-1, lat-1, let-711, let-99, lex-1, lin-36, lotr-1, maco-1, mask-1, mbtr-1, mcm-2, meg-1, meg-2, meg-4, mel-28, memi-1, memi-2, mes-1, mes-4, mex-1, mex-5,
mex-6, mip-1, mip-2, mre-11, mrp-4, msh-6, mut-7, nasp-2, nefr-1, nmy-2, noca-1, nos-1, npp-10, npp-14, npp-21, npp-3, npp-6, npp-7, npp-8, npp-9, ntl-2.2, oops-1, orc-1, orc-4, par-3,
patr-1, pgap-1, picc-1, pig-1, plk-1, pold-1, pole-1, ppm-1.D, pqn-59, puf-5, puf-6, pup-2, R06C7.2, R09A8.2, R119.1, rcor-1, rga-3, rict-1, rif-1.1, rmh-1, rrf-3, rsa-2, samp-1, sas-1, scc-1,
scc-3, sel-5, set-14, sin-3, smc-4, smc-6, snpc-1.2, snpc-4, spn-4, sqv-5, srgp-1, sumv-1, sup-17, supr-1, sur-2, T07C4.3, T11G6.5, T16G12.6, T24D1.2, tbc-2, tbp-1, tim-1, tlk-1, top-2, trcs-2,
ubr-5, ulp-2, unc-40, unc-71, usip-1, usp-46, vab-1, W06B4.1, wago-1, wdr-20, wdr-5.3, wee-1.3, xpf-1, xpo-1, Y119C1A.1, Y24F12A.1, Y43E12A.3, Y48G1C.8, Y53F4B.9, zif-1, ZK688.5, ztf-20, ztf-8, zyg-11, zyg-9

Set: cellular protein complex assembly (GO:0043623)
